# Heme biosynthesis

Organism: Homo sapiens
Source: PANTHER Pathway, Enrichment Map gene sets

Genes (11):
QARS1, ALAD, EARS2, FECH, EPRS1, COX10, UROD, CPOX, PPOX, HMBS, RSAD1

Identifier: P02746
